Organism: Arabidopsis thaliana
Source: AGRIS AtRegNet

DAP-seq targets, PMID 27203113 (622):
BSK3, AT4G35820, AT1G19485, AT3G16175, AT3G50295, AT2G35945, AT5G14440, AT3G20990, AT3G58210, AT1G12244, AT1G64330, AT1G70740, ROPGEF11, AT2G40400, AT5G60320, AT2G24140, AT3G47940, IAA10, AT4G03364, AT3G46260, AT1G06340, AT1G09812, AT5G21100, RLP22, AT1G02570,
FRL1, AT3G10240, AT3G16780, PEN3, AT5G27945, MS5, WAK2, AT2G33320, AT3G28570, AT1G65140, AT4G21250, AT3G19595, YUC2, GAE6, RS31a, AT1G28260, emb2738, CRK25, AT4G03200, AT5G33436, AT3G03070, AT1G28720, AT3G14170, CMPG1, WRR4,
AT1G63630, RLP20, AT4G33810, BXL2, HSP101, AT3G25590, TBL4, AT3G57840, CER2, ROPGEF5, AT3G51325, AT1G27285, AT1G58050, SERAT1;1, AT4G31230, AT1G52560, AT3G22700, AT5G22100, AT3G08670, AT4G36390, CYP71B9, AT5G17200, AT1G20810, AT4G22380, HB27,
RRP4, AT4G28890, AT4G31410, AT3G03000, AT1G66210, NHL8, CRK16, AT5G47530, AT2G44230, ALE1, TH8, AT2G26440, WRKY25, AT2G21780, AT3G11405, AT4G10910, AT3G21290, AT5G36160, AT1G21000, AT3G24420, AT2G30430, PP2C52, AT2G01023, AT4G31680, AT3G21660,
CYP709B3, AT2G44220, AT3G45390, AT5G04700, AT4G04316, AT1G78150, PP2-B8, AT3G45470, AT5G48690, AT5G46310, AT2G36695, AT5G04970, NRAMP6, CCR2, AT5G03435, UXS1, AT5G67640, AT5G39473, CPK29, RAV1, AT1G55880, AT4G12160, WPP3, AT5G11070, AT4G18740,
AT5G25790, AT5G42090, LRB3, AT1G10040, AT1G76290, AT1G71015, AZG2, AT5G48900, AT3G45570, MYB72, AT5G01250, cwINV6, MYB19, AT2G33280, AT1G03010, AT1G20180, AT5G30207, AT3G46500, MEE13, AT2G29590, AT4G14622, AT5G01881, AGP27, AT2G41060, AT1G70820,
CHB3, AT3G50270, TUB5, AT1G63880, CRK24, GH3.17, AT4G02140, AT3G18180, AT5G52270, AT2G18917, AT1G14650, TRXF2, AT4G11730, AT4G19580, AGT, emb2731, MYB98, AT2G33160, YLS2, SON1, AT2G11640, AT1G18485, CSLC04, AT3G26250, AT2G47560,
AT1G48830, AT1G10640, AT5G63690, AT4G26055, NAC016, AT1G74830, AT5G47460, AT1G67000, AT5G52050, AT3G11280, CRK13, AT5G25260, PLL5, SK21, TEJ, AGAL2, AT2G43880, AT3G16800, AT2G43960, AT3G23480, AT5G26114, AT3G16850, CUL2, ABCG19, AT3G14970,
AT4G17140, rps15ae, AT5G23970, SAE2, AT2G24460, SR, DEG5, BCS1, AT5G37470, AT4G01000, AT5G28415, AT5G24080, AT5G53960, PnsB5, AT3G50674, AT5G47150, AT1G31870, AT1G26390, AT1G77020, AT1G29715, AT4G24140, AT1G53010, ENODL9, AT1G43900, AT1G75640,
AT3G42430, AT1G65560, PLA2-GAMMA, AT1G68820, HDA9, AT4G06708, AT3G05220, RABA4B, PME61, AT1G43580, ACBP2, SHP1, AT5G60610, AT2G28270, AT1G60700, AT2G33680, AT4G13470, AT3G11600, ABCA4, AT4G11655, AT1G10050, AT4G28570, AT1G13490, AT1G35350, AT5G12300,
PSBO1, LAX1, AT4G14650, XTH14, AT3G12190, AT1G67645, AT1G26730, AT3G61947, AT1G70970, AT2G34580, ARI16, AT4G10465, AT4G14240, MLO2, AT2G40765, AT1G48405, AT3G09130, AT5G38005, AT2G38010, ZW9, AT2G29150, AGC1.5, AT5G08720, RABB1a, IMS2,
AT1G62520, CPB, AT1G26410, AT5G17700, AT1G52780, AT5G45990, AT4G06648, AT1G34520, U6-26, AT5G43211, PETC, AT5G26220, AT1G77095, D27, AT1G22670, AT3G43358, BGLU46, DIN9, XCP1, CRK8, AT5G62065, CYCA1;2, AT1G05040, KP1, DUF7,
AT3G18900, AT5G01175, AT4G33565, AT5G28210, AT3G07030, CYP86C3, NRPB4, AT1G61610, TIM17-1, AT3G59680, AT5G44540, AT4G35380, AT3G13432, SIP1, GBF3, AT5G41505, AT1G69160, AT3G45480, AT1G29660, PUB23, TCP15, AT3G50230, AT3G01319, CPK14, AT3G28510,
AT4G31630, IMPA-5, AT3G25510, AT1G43910, AT4G19360, AT4G14620, AT4G20800, MCA2, AT2G24650, AT4G15260, ABCG38, AT3G50880, AT2G33200, AT4G36700, AT4G15060, TPL, AT2G25605, DLAH, AT5G35736, NRS/ER, NIA2, AT4G16810, AT4G27290, ABCG8, AT4G22440,
AT1G01660, AT4G10613, AT4G37110, AT2G41620, AT3G19240, AT5G16200, AT3G18840, AT2G32970, RAC10, MS2, AT3G16180, AT4G09940, AT3G57350, AT2G24080, BAP2, AT2G19660, AT5G04980, HLL, JAL23, PUB15, AT3G07810, AT4G30260, PNG1, AT1G11765, EXO70H8,
AT5G27120, AT1G52210, AT3G05830, CYP71B24, AT4G39600, AT2G36916, ZFN3, AT3G06460, AT1G49110, AT1G60460, AT2G29790, CCL, AT5G61350, AT4G14368, NTMC2T6.2, HA2, AT4G09965, MEE8, AT2G20230, AT3G21340, AT3G44760, AT5G24316, AT1G64540, NDB4, AT5G15680,
AT3G44713, AT5G11550, AT1G77650, AT3G43863, AT1G30830, AT5G02970, TET14, AT1G03515, AT5G60060, AT4G00872, AT1G75260, GRP5, AT4G12950, AT2G05060, U6-29, PUM13, CKI1, BGLU29, PRA1.B3, AT1G24310, AT4G21366, VLN3, AT1G56710, SBT4.12, HHP1,
AT4G04750, CAD5, AT5G56400, AT4G09950, AT5G55980, AT5G13181, SPDS3, AT5G61970, PSBO2, PAP14, AT5G66250, NF-YA9, AT3G05130, MEE27, TUA4, TCP14, NRPA2, AT4G00940, AT1G50080, AT1G28690, AT1G19110, AT4G02880, LOX5, AT2G29970, AT2G01870,
AT5G22730, AT5G18005, STS, ATPP2-B3, AT1G16740, AT1G26911, AT4G14385, AT4G08910, RGLG1, AT5G45230, AT2G41780, AT1G54220, AT1G69890, CCR1, AT2G42550, AT5G57625, AGF1, CYP86A1, AT2G37980, RKF2, AT1G36440, AT1G21580, AT2G18540, AT5G52220, GT13,
AT1G53330, AT3G46760, AT3G14560, RPS17, MYB120, RXF26, AT5G25470, ROF1, MBD3, AT5G34852, AT5G38500, CHX6B, GSTU23, AT4G06548, AT5G44690, AT4G30830, CYP78A6, RR20, FKBP53, PSAT, AT1G63340, ELF7, UMAMIT34, SBT1.3, AT3G29800,
AT5G49050, AT1G69460, EMB1968, ORP1A, ARI10, CYP709B1, PHT2;1, AT1G18960, AT5G34644, AT2G34020, RALFL19, AT5G30870, HB-7, CYP88A3, AT5G57950, BAT1, BGLU2, NAC042, AT3G63290, AT5G46460, ABCB21, AT2G10440, AT1G75860, AT1G12211, AT3G25550,
WR3, AT4G37420, AT3G60972, AFH1, PUM14, UGT76D1, AT4G18540, CYP83B1, AT3G46070, AT1G01130, AT5G20060, CHX27, AT4G19980, MEKK1, AT5G54210, NAC096, XERO1, AT5G35935, NLA, AT3G11960, EXPA10, AT2G47820, PUM22, AT1G68730, AT5G44360,
AT1G15560, AT4G36560, AT4G10490, CYP71B37, AT4G39530, AT5G23100, AT1G33680, AT5G63350, EMF1, CYP94B1, IBH1, AT2G25380, CIPK4, AT5G38490, AT3G44810, CAX4, TPR14, AT5G58610, AT1G28570, AT5G56850, MYB55, AT4G33590, AT1G26450, ULI3, AT5G53010,
AT5G17760, AT5G62720, AGP1, AT4G30180, AT3G06200, AT4G25940, ARCK1, AT2G28790, SGB1, AT5G38100, DAA1, AT3G21320, NOV, CRK36, AT4G20790, HEXO2, AT3G30841, YSL2, AT1G62500, RIP3, AT3G57958, AT3G62620, AT1G23830, AT1G53543, AT5G28285,
SDG40, AT1G53625, AT4G25180, AT1G45063, STP14, AT4G09150, AT1G33290, NIMIN1, RGD3, SVB, JAG, AT4G22940, FLA21, AT3G19360, NUDX23, AT5G56865, AT5G15510, AT1G29140, AT3G57630, JP630, AT1G16290, AT5G23908

Transcription factor: NAC073 (AT4G28500)
